Relations of Homo sapiens PPA2 in MSigDB transcription factor motif sets, through Pathway Commons

PPA2 has its expression controlled by ZBTB14.